# Generalized Absence Seizures

Organism: Homo sapiens
Source: DisGeNET, curated associations
Class: Disease or Syndrome

Associated genes (101):
- ABAT (4-aminobutyrate aminotransferase): score 0.30; CTD; 1 papers
- ACAT1 (acetyl-CoA acetyltransferase 1): score 0.30; CTD; 1 papers
- ACHE (acetylcholinesterase (Yt blood group)): score 0.30; CTD; 2 papers
- ADCYAP1 (adenylate cyclase activating polypeptide 1): score 0.30; CTD; 1 papers
- ADORA2A (adenosine A2a receptor): score 0.30; CTD; 1 papers
- ADRA1B (adrenoceptor alpha 1B): score 0.30; CTD; 1 papers
- AGT (angiotensinogen): score 0.30; CTD; 1 papers
- ALAD (aminolevulinate dehydratase): score 0.30; CTD; 1 papers
- ALPL (alkaline phosphatase, biomineralization associated): score 0.30; CTD; 2 papers
- APEX1 (apurinic/apyrimidinic endodeoxyribonuclease 1): score 0.30; CTD; 1 papers
- APOE (apolipoprotein E): score 0.30; CTD; 1 papers
- ATP7A (ATPase copper transporting alpha): score 0.30; CTD; 1 papers
- BCHE (butyrylcholinesterase): score 0.30; CTD; 3 papers
- BDNF (brain derived neurotrophic factor): score 0.30; CTD; 3 papers
- CAT (catalase): score 0.30; CTD; 3 papers
- CCK (cholecystokinin): score 0.30; CTD; 1 papers
- CHAT (choline O-acetyltransferase): score 0.30; CTD; 1 papers
- CHRM1 (cholinergic receptor muscarinic 1): score 0.30; CTD; 5 papers
- CHRNA3 (cholinergic receptor nicotinic alpha 3 subunit): score 0.30; CTD; 1 papers
- CHRNA4 (cholinergic receptor nicotinic alpha 4 subunit): score 0.30; CTD; 2 papers
- CHRNA5 (cholinergic receptor nicotinic alpha 5 subunit): score 0.30; CTD; 2 papers
- CHRNA7 (cholinergic receptor nicotinic alpha 7 subunit): score 0.30; CTD; 5 papers
- CHRNB4 (cholinergic receptor nicotinic beta 4 subunit): score 0.30; CTD; 2 papers
- CLU (clusterin): score 0.30; CTD; 1 papers
- ABCC2 (ATP binding cassette subfamily C member 2): score 0.30; CTD; 1 papers
- CNR1 (cannabinoid receptor 1): score 0.30; CTD; 1 papers
- CRH (corticotropin releasing hormone): score 0.30; CTD; 6 papers
- CYP11A1 (cytochrome P450 family 11 subfamily A member 1): score 0.30; CTD; 1 papers
- DRD1 (dopamine receptor D1): score 0.30; CTD; 2 papers
- DRD2 (dopamine receptor D2): score 0.30; CTD; 3 papers
- DRD3 (dopamine receptor D3): score 0.30; CTD; 1 papers
- FAAH (fatty acid amide hydrolase): score 0.30; CTD; 1 papers
- FGF2 (fibroblast growth factor 2): score 0.30; CTD; 1 papers
- FOXG1 (forkhead box G1): score 0.30; CTD; 1 papers
- FOS (Fos proto-oncogene, AP-1 transcription factor subunit): score 0.30; CTD; 4 papers
- GABRA5 (gamma-aminobutyric acid type A receptor subunit alpha5): score 0.30; CTD; 1 papers
- GAD2 (glutamate decarboxylase 2): score 0.30; CTD; 2 papers
- GAMT (guanidinoacetate N-methyltransferase): score 0.30; CTD; 1 papers
- GNB3 (G protein subunit beta 3): score 0.30; CTD; 1 papers
- GRIK1 (glutamate ionotropic receptor kainate type subunit 1): score 0.30; CTD; 1 papers
- HTR1A (5-hydroxytryptamine receptor 1A): score 0.30; CTD; 3 papers
- HTR1B (5-hydroxytryptamine receptor 1B): score 0.30; CTD; 1 papers
- IDH2 (isocitrate dehydrogenase (NADP(+)) 2): score 0.30; CTD; 1 papers
- IFNB1 (interferon beta 1): score 0.30; CTD; 1 papers
- IL1B (interleukin 1 beta): score 0.30; CTD; 1 papers
- IL6 (interleukin 6): score 0.30; CTD; 1 papers
- IMPA1 (inositol monophosphatase 1): score 0.30; CTD; 1 papers
- INS (insulin): score 0.30; CTD; 2 papers
- KCNA2 (potassium voltage-gated channel subfamily A member 2): score 0.30; CTD; 1 papers
- KCNJ11 (potassium inwardly rectifying channel subfamily J member 11): score 0.30; CTD; 1 papers
- KCNQ2 (potassium voltage-gated channel subfamily Q member 2): score 0.30; CTD; 1 papers
- LEP (leptin): score 0.30; CTD; 1 papers
- LETM1 (leucine zipper and EF-hand containing transmembrane protein 1): score 0.30; CTD; 1 papers
- MECP2 (methyl-CpG binding protein 2): score 0.30; CTD; 1 papers
- MT3 (metallothionein 3): score 0.30; CTD; 1 papers
- NGF (nerve growth factor): score 0.30; CTD; 1 papers
- NGFR (nerve growth factor receptor): score 0.30; CTD; 1 papers
- NOS1 (nitric oxide synthase 1): score 0.30; CTD; 1 papers
- NOS2 (nitric oxide synthase 2): score 0.30; CTD; 1 papers
- NPY (neuropeptide Y): score 0.30; CTD; 3 papers
- OPRK1 (opioid receptor kappa 1): score 0.30; CTD; 2 papers
- OPRM1 (opioid receptor mu 1): score 0.30; CTD; 2 papers
- OXT (oxytocin/neurophysin I prepropeptide): score 0.30; CTD; 6 papers
- PAM (peptidylglycine alpha-amidating monooxygenase): score 0.30; CTD; 1 papers
- PDYN (prodynorphin): score 0.30; CTD; 1 papers
- POLG (DNA polymerase gamma, catalytic subunit): score 0.30; CTD; 2 papers
- POMC (proopiomelanocortin): score 0.30; CTD; 6 papers
- PRKCD (protein kinase C delta): score 0.30; CTD; 1 papers
- PTGS2 (prostaglandin-endoperoxide synthase 2): score 0.30; CTD; 1 papers
- PVALB (parvalbumin): score 0.30; CTD; 1 papers
- REST (RE1 silencing transcription factor): score 0.30; CTD; 1 papers
- SLC1A1 (solute carrier family 1 member 1): score 0.30; CTD; 1 papers
- SLC2A1 (solute carrier family 2 member 1): score 0.30; CTD; 3 papers
- SLC6A1 (solute carrier family 6 member 1): score 0.30; CTD; 1 papers
- SLC6A2 (solute carrier family 6 member 2): score 0.30; CTD; 1 papers
- SLC8A1 (solute carrier family 8 member A1): score 0.30; CTD; 1 papers
- SLC8A3 (solute carrier family 8 member A3): score 0.30; CTD; 1 papers
- SOD2 (superoxide dismutase 2): score 0.30; CTD; 1 papers
- SST (somatostatin): score 0.30; CTD; 3 papers
- SSTR2 (somatostatin receptor 2): score 0.30; CTD; 1 papers
- CDKL5 (cyclin dependent kinase like 5): score 0.30; CTD; 1 papers
- SYN2 (synapsin II): score 0.30; CTD; 1 papers
- TBCD (tubulin folding cofactor D): score 0.30; CTD; 1 papers
- TCF4 (transcription factor 4): score 0.30; CTD; 1 papers
- TRH (thyrotropin releasing hormone): score 0.30; CTD; 2 papers
- TSC1 (TSC complex subunit 1): score 0.30; CTD; 1 papers
- TSC2 (TSC complex subunit 2): score 0.30; CTD; 2 papers
- SLC30A1 (solute carrier family 30 member 1): score 0.30; CTD; 1 papers
- MPDZ (multiple PDZ domain crumbs cell polarity complex component): score 0.30; CTD; 1 papers
- NRP2 (neuropilin 2): score 0.30; CTD; 1 papers
- SIGMAR1 (sigma receptor chaperone 1): score 0.30; CTD; 1 papers
- PNKP (polynucleotide kinase 3'-phosphatase): score 0.30; CTD; 1 papers
- GHRL (ghrelin and obestatin prepropeptide): score 0.30; CTD; 1 papers
- RBFOX1 (RNA binding fox-1 homolog 1): score 0.30; CTD; 1 papers
- CNNM2 (cyclin and CBS domain divalent metal cation transport mediator 2): score 0.30; CTD; 1 papers
- PLPPR1 (phospholipid phosphatase related 1): score 0.30; CTD; 1 papers
- SLC17A7 (solute carrier family 17 member 7): score 0.30; CTD; 1 papers
- SLC12A5 (solute carrier family 12 member 5): score 0.30; CTD; 1 papers
- MIB1 (MIB E3 ubiquitin protein ligase 1): score 0.30; CTD; 1 papers
- PIGM (phosphatidylinositol glycan anchor biosynthesis class M): score 0.30; CTD; 1 papers
- HCN1 (hyperpolarization activated cyclic nucleotide gated potassium channel 1): score 0.30; CTD; 1 papers

UMLS: C4505436
